# RP11-747H7.3

Organism: Homo sapiens
Source: miEAA, NPInter mature

microRNAs (7):
- hsa-miR-130a-3p
- hsa-miR-23a-3p
- hsa-miR-23b-3p
- hsa-miR-23c
- hsa-miR-323a-3p
- hsa-miR-367-3p
- hsa-miR-6835-3p
